# RV6153

Organism: Homo sapiens
Source: DGIdb

Targets (4):
- PIK3CA (phosphatidylinositol-4,5-bisphosphate 3-kinase catalytic subunit alpha): inhibitor; GuideToPharmacology
- PIK3CB (phosphatidylinositol-4,5-bisphosphate 3-kinase catalytic subunit beta): inhibitor; GuideToPharmacology
- PIK3CD (phosphatidylinositol-4,5-bisphosphate 3-kinase catalytic subunit delta): inhibitor; GuideToPharmacology
- PIK3CG (phosphatidylinositol-4,5-bisphosphate 3-kinase catalytic subunit gamma): inhibitor; GuideToPharmacology
